GO term: Rad51C-XRCC3 complex
Species: Bos taurus
Database: Gene Ontology annotations
Description: A DNA recombinase mediator complex that contains the Rad51 paralogs RAD51C and XRCC3, or orthologs thereof.
Identifier: GO:0033065
Synonyms: CX3 complex; Rad55-Rad57 complex
Parent terms: is a DNA recombinase mediator complex; is a nuclear protein-containing complex
Aspect: cellular component
Evidence codes: IBA biological aspect of ancestor; IEA electronic annotation; ISS sequence or structural similarity

Genes annotated directly (2):
- XRCC3 (X-ray repair cross complementing 3): part of, ISS; IBA
- RAD51C (RAD51 paralog C): part of, IBA; IEA
